SEPN1
Homo sapiens, Enrichr library BioPlex 2017

Set type: proteins that physically interact with the named protein or belong to its complex
Resource: http://bioplex.hms.harvard.edu/

Genes (12):
CHST8 FEZ1 HLA-DRB3 LACRT LYZL2 OS9 PEX19 PRG2 PROZ SCGB2A2 ST8SIA5 WDR5B
